Organism: Homo sapiens
Source: LncTarD

Targets, other relation (1):
- DNMT1 (DNA methyltransferase 1): Neuroblastoma, interact with protein, cell differentiation(-); PMID 25415054

Regulator (lncRNA or gene): DALIR (DNMT1-associated long intergenic non-coding RNA)
